# DAB1-AS1

Organism: Homo sapiens
Source: Enrichr library lncHUB lncRNA Co-Expression
Set type: genes whose expression correlates most with the named gene across public RNA-seq samples
Resource: https://amp.pharm.mssm.edu/lnchub/

Genes (100):
CCDC30, RPRD2, DDX56, TAS2R13, PAPOLB, ACTL7A, C10orf62, TEX38, FAM218A, ACTL7B, SCP2D1, ACTL9, CMTM2, MAK, TEX44, CCDC42, TAS2R31, PPIA, C7orf57, PRM3, SF3B4, C16orf82, GARIN3, TRIM17, HMGB4,
WDR87, ACTRT2, ANKRD7, SZT2, ZPBP, CRYGD, PRUNE1, BCL9, BPIFA3, OR56A5, TAS2R30, TNP2, MBD5, KIF2B, POU5F2, FSCB, TPD52L3, ZNRF4, LYSMD1, OR5B12, C16orf78, THEM4, KDM4A, PRM1, CCDC70,
NUDCD3, ELOA2, ELOA3BP, PPP3R2, GPHRA, IQCF3, ACSBG2, IQCF2, PI4KB, CIMIP4, TLK2, PRR30, ELOA3P, PRM2, SPMIP2, ZNF687, GK2, PDHA2, PTPRF, CRYGB, POLD2, CETN1, POM121L12, H1-7, TAS2R19,
BOD1L2, UBQLN3, POLR3C, CCDC144A, PIP5K1A, TSGA10, GOLPH3L, FAM24A, IRGC, ODF1, PGK2, GPHRB, LHX1, BNIPL, P3R3URF, OR5T2, RNF115, SETDB1, ERMAP, HOXC4, ZMIZ2, POGZ, VPS72, MED8, LELP1
